Gene list: ZC3H7B human tf ARCHS4 coexpression
Species: Homo sapiens
Database: Enrichr library ARCHS4 TFs Coexp
Set type: genes whose expression correlates most with the named gene across public RNA-seq samples
Resource: http://amp.pharm.mssm.edu/archs4

Genes (299):
SRRM2, MAPK8IP3, FAM168A, TMEM94, KIF1C, WDR6, ADD1, NELFB, FLNA, UBR4, SZRD1, NMT1, DNM2, LDB1, CLSTN3, B4GALT2, PI4KA, CHD3, USP5, SH3PXD2A, LAMB2, HDGF, GNB2, CSNK1E, RP11-1212A22.1,
RAI1, ARHGEF17, TSPAN9, WIZ, UPF1, ZMIZ2, USP19, PKD1, INPPL1, MYH9, LSM14B, LARP1, CDC42EP1, PLXNA1, TAOK2, GIT1, ZNF768, AKT2, TMEM259, RANGAP1, SNRNP70, CCDC85C, EIF4G1, SIN3B, MAP4,
SEC16A, KIRREL1, LRFN4, CALM3, KLC2, MPRIP, SPINDOC, HNRNPUL1, MTCH1, HNRNPL, PTBP1, PIP5K1C, LENG8, CAPNS1, GNB1, PRR12, PSMD3, MYO1C, TRIM28, RABL6, ABCA2, DVL3, MXD4, PRPF19, PKD1P1,
CIZ1, PKM, SCAF1, DNAJB2, YKT6, PPP6R1, SLC25A23, TBC1D16, AP3D1, FUS, MEGF8, MAP7D1, MTA1, ERF, PTK7, DAB2IP, HNRNPUL2-BSCL2, CAPN15, VARS1, SBF1, PES1, KDM5C, TBC1D9B, ATN1, EXOC7,
ILF3, HCFC1, PBX2, KIFC2, DVL1, CDC42BPB, SRCAP, CIC, PLCG1, SCRIB, CNTNAP1, PPP1R12C, GBF1, SKI, NEURL4, LTBP3, USF2, PTPA, TRIO, GCN1, SYDE1, INF2, SUPT6H, CLUH, HIRA,
ARHGAP35, LMNB2, IRF2BP1, TRRAP, FZR1, NOMO1, DCTN1, MAZ, BCAR1, ZBTB12, SLC12A4, CABIN1, SENP3, MCM3AP, CPSF1, PRRC2B, ATXN7L3, SLC4A2, SELENON, MTCL2, GPC1, NACC2, GANAB, MYBBP1A, NFE2L1,
MBD3, PKN1, ATP13A2, SEPTIN8, TTYH3, DNAJC5, LLGL1, AGAP3, SEPTIN9, CDK16, CARM1, ACTN4, TNPO2, STRN4, ARHGEF11, GALNT2, SH3GLB2, HS6ST1, ARHGEF25, NACC1, SDF4, ATXN2L, COL18A1, NOMO2, LASP1,
DAZAP1, RPTOR, CLSTN1, ZDHHC8, BCL9L, CENPB, KMT2B, SEC61A1, HDLBP, ARFGAP1, GLYR1, FAM168B, PTPN23, SH3BP5L, CTIF, KHSRP, RPS6KA4, ERGIC1, MINK1, NDST1, ADGRL1, PFKL, REXO1, FASN, TOM1L2,
RAB11FIP3, ACIN1, PLEKHM2, NUMA1, NCOR2, DLG4, GRINA, CCAR2, BAG6, PIK3R2, U2AF2, CLPTM1, SF1, ACAP3, CEP170B, EPN1, KMT2D, ANAPC2, SCARF2, HYOU1, DLST, PNPLA6, HUWE1, SMPD4, FSCN1,
SMG5, NOP9, SREBF2, ABL1, HTT, CPSF7, SPTAN1, PPP1R9B, FBXL19, AKT1, DYNC1H1, REPIN1, TNRC18, TRAF7, EIF3B, CHPF, UBTF, SLC39A7, FLII, CLIP2, APH1A, SUPT5H, EDC4, PTPRS, LRP1,
UBA1, INCENP, RRBP1, BTBD2, CHERP, MTSS2, MOGS, RUSF1, RNF40, BLTP2, NUCB1, PRPF8, PIEZO1, RNF187, SYMPK, EEF2, RAD23B, LZTS2, TMEM184B, SND1, SERPINH1, INTS1, ARHGDIA, SYNGAP1, BCR,
ANKRD52, ARF3, ZNF512B, CNOT12, DKK3, HNRNPUL2, PRKCSH, ZNF598, P4HB, PCNX3, MGAT4B, PLXNB2, AGPAT3, PIP4K2B, TLE5, DHX38, POM121, RP11-958N24.1, ATP1A1, FKBP10, APP, SH2B1, MLLT1, GTF3C1
